Gene set: PMC5904274 F3
Species: Homo sapiens
Database: Enrichr library PFOCR Pathways 2023
Study: PMC5904274
Set type: genes read from a pathway figure of a published paper
Resource: https://pfocr.wikipathways.org/

Genes (12):
F3, IFITM3, IRF9, MAVS, MTOR, PTEN, RHEB, STAT1, STAT2, TRIM25, TSC2, TYK2
